Organism: Homo sapiens
Source: miEAA, NPInter mature

microRNAs (11):
- hsa-miR-141-3p
- hsa-miR-200a-5p
- hsa-miR-200b-5p
- hsa-miR-216a-3p
- hsa-miR-27b-3p
- hsa-miR-452-3p
- hsa-miR-4676-3p
- hsa-miR-491-3p
- hsa-miR-493-5p
- hsa-miR-494-3p
- hsa-miR-892c-3p

microRNA set: SUPV3L1
